Organism: Mus musculus
Source: Gene Ontology annotations
Aspect: biological process
Evidence codes: IBA biological aspect of ancestor; IDA direct assay; IEA electronic annotation; IMP mutant phenotype; ISO sequence orthology; ISS sequence or structural similarity

Genes annotated directly (4):
- Plpp1: involved in, IDA PMID:10359651; IDA PMID:15461590; IMP PMID:19215222; IBA; 2 more
- Plppr4: involved in, IBA; ISO
- Plpp4: involved in, IBA; IEA; ISO
- Plpp6: involved in, IBA; IEA; ISO

Genes annotated directly: involved in, ISS; IBA; IEA; ISO (4):
Plpp3, Ephx2, Plpp2, Plpp5

Genes annotated directly: involved in, IBA (6):
Plppr3, Plppr5, Plppr2, Plppr1, Sgpp1, Sgpp2

Shown not to apply (2):
- Plppr4 : involved in, ISS
- Plppr1 : involved in, ISS

Further genes annotated to more specific terms (30):
- Bpnt1 (3'(2'), 5'-bisphosphate nucleotidase 1)
- Bpnt2 (3'(2'), 5'-bisphosphate nucleotidase 2)
- Fig4 (FIG4 phosphoinositide 5-phosphatase)
- Impa1 (inositol (myo)-1(or 4)-monophosphatase 1)
- Impa2 (inositol monophosphatase 2)
- Inpp1 (inositol polyphosphate-1-phosphatase)
- Inpp4b (inositol polyphosphate-4-phosphatase, type II)
- Inpp5a (inositol polyphosphate-5-phosphatase A)
- Inpp5b (inositol polyphosphate-5-phosphatase B)
- Inpp5d (inositol polyphosphate-5-phosphatase D)
- Inpp5e (inositol polyphosphate-5-phosphatase E)
- Inpp5f (inositol polyphosphate-5-phosphatase F)
- Inpp5j (inositol polyphosphate 5-phosphatase J)
- Inpp5k (inositol polyphosphate 5-phosphatase K)
- Inppl1 (inositol polyphosphate phosphatase-like 1)
- Mtm1 (X-linked myotubular myopathy gene 1)
- Mtmr1 (myotubularin related protein 1)
- Mtmr2 (myotubularin related protein 2)
- Mtmr3 (myotubularin related protein 3)
- Mtmr4 (myotubularin related protein 4)
- Mtmr6 (myotubularin related protein 6)
- Mtmr7 (myotubularin related protein 7)
- Mtmr9 (myotubularin related protein 9)
- Ocrl (OCRL, inositol polyphosphate-5-phosphatase)
- Pip4p1 (phosphatidylinositol-4,5-bisphosphate 4-phosphatase 1)
- Pip4p2 (phosphatidylinositol-4,5-bisphosphate 4-phosphatase 2)
- Pten (phosphatase and tensin homolog)
- Sacm1l (SAC1 suppressor of actin mutations 1-like (yeast))
- Synj1 (synaptojanin 1)
- Synj2 (synaptojanin 2)

GO term: phospholipid dephosphorylation
The process of removing one or more phosphate groups from a phosphorylated lipid, any member of a group of substances soluble in lipid solvents but only sparingly soluble in aqueous solvents.
Identifier: GO:0046839
Parent terms: is a dephosphorylation; is a lipid modification
Child terms with annotated genes: phosphatidylinositol dephosphorylation (30)
